Organism: Homo sapiens
Source: Orphanet rare diseases and associated genes

Associated genes (1):
- C19orf12 (chromosome 19 open reading frame 12): disease-causing germline mutation(s), PMID:21981780

Disease: Mitochondrial membrane protein-associated neurodegeneration
A rare neurodegenerative disorder characterized by iron accumulation in specific regions of the brain, usually the basal ganglia, and associated with slowly progressive pyramidal (spasticity) and extrapyramidal (dystonia) signs, motor axonal neuropathy, optic atrophy, cognitive decline, and neuropsychiatric abnormalities.
Identifier: ORPHA:289560
Parent terms: is a Neurodegeneration with brain iron accumulation; is a Syndromic hereditary optic neuropathy
